Germ cell, Ovary, Ovarian Cancer
Homo sapiens, CellMarker 2.0

Cell Ontology: CL:0000586
Papers: Carcinomas of ovary and lung with clear cell features: can immunohistochemistry help in differential diagnosis?. International journal of gynecological pathology : official journal of the 2007 (PMID 17413979)
Tissue: Ovary
Condition: Ovarian Cancer

Marker genes (1):
- POU5F1 (POU class 5 homeobox 1): reported as OCT4; experiment (PMID 17413979)
